# ZMAT1

Organism: Homo sapiens
Source: miEAA, miRTarBase mature

microRNAs (14):
hsa-miR-1237-3p, hsa-miR-1248, hsa-miR-1587, hsa-miR-27a-5p, hsa-miR-3119, hsa-miR-335-5p, hsa-miR-3620-5p, hsa-miR-4674, hsa-miR-548az-5p, hsa-miR-548n, hsa-miR-548t-5p, hsa-miR-6507-5p, hsa-miR-6740-5p, hsa-miR-6868-3p
